myoglobinuria
Homo sapiens, Harmonizome dataset HPO Gene-Disease Associations

Presence of myoglobin in the urine. (Human Phenotype Ontology, HP_0002913)

Link: http://compbio.charite.de/hpoweb/showterm?id=HP:0002913
Set type: phenotype
Association: gene-phenotype associations by mapping disease genes to disease phenotypes
Measurement: association by data aggregation

Genes (16):
PHKA1 ISCU CPT2 PYGM PGK1 PFKM RYR1 HADH HADHA FKRP HADHB ACADVL COQ2 PGAM2 LPIN1 LDHA
